# inppl1

Organism: Homo sapiens
Source: Harmonizome dataset GeneRIF Biological Term Annotations
Set type: biological term
Association: gene-biological term associations from literature-supported statements describing functions of genes
Measurement: association by literature curation

inositol polyphosphate phosphatase-like 1. The protein encoded by this gene is an SH2-containing 5'-inositol phosphatase that is involved in the regulation of insulin function. The encoded protein also plays a role in the regulation of epidermal growth factor receptor turnover and actin remodelling. Additionally, this gene supports metastatic growth in breast cancer and is a valuable biomarker for breast cancer. [provided by RefSeq, Jan 2009] (NCBI Entrez Gene Database, 3636)

Genes (2):
INPPL1, MIR184
